Phenotype: increased angiogenesis
Species: Mus musculus
Database: Mouse Genome Informatics, Mammalian Phenotype annotations of single-gene genotypes
Description: enhanced process of blood vessel formation and the subsequent remodeling process; does not refer to the initial establishment of the vascular network
Identifier: MP:0005601
Synonyms: enhanced angiogenesis
Parent terms: is a abnormal angiogenesis

Genes whose perturbation gives this phenotype (28):
- S1pr2 (sphingosine-1-phosphate receptor 2): S1pr2<tm1Ytak>/S1pr2<tm1Ytak> PMID:20068174
- Naxe (NAD(P)HX epimerase): Naxe<tm1.1Lfan>/Naxe<tm1.1Lfan> PMID:28325782
- Itgb3 (integrin beta 3): Itgb3<tm1Hyn>/Itgb3<tm1Hyn> PMID:11786903
- Mb (myoglobin): Mb<tm1Wlm>/Mb<tm1Wlm> PMID:11600411
- Arhgap18 (Rho GTPase activating protein 18): Arhgap18<tm1a(KOMP)Wtsi>/Arhgap18<tm1a(KOMP)Wtsi> PMID:25425145
- Med1 (mediator complex subunit 1): Med1<tm1Jkr>/Med1<tm1Jkr> PMID:11724781
- Dstn (destrin): Dstn<corn1>/Dstn<corn1> PMID:15855638
- Plxnd1 (plexin D1): Plxnd1<tm1Joe>/Plxnd1<tm1Joe> PMID:15239958; Plxnd1<em1Zho>/Plxnd1<em1Zho> PMID:34791216
- A4gnt (alpha-1,4-N-acetylglucosaminyltransferase): A4gnt<tm1Jnaka>/A4gnt<tm1Jnaka> PMID:22307328
- Serpine1 (serine (or cysteine) peptidase inhibitor, clade E, member 1): Serpine1<tm1Mlg>/Serpine1<tm1Mlg> PMID:11557572
- Serpinf1 (serine (or cysteine) peptidase inhibitor, clade F, member 1): Serpinf1<tm1Craw>/Serpinf1<tm1Craw> PMID:12740569
- Stard13 (StAR related lipid transfer domain containing 13): Stard13<tm1a(KOMP)Wtsi>/Stard13<tm1a(KOMP)Wtsi> PMID:20208559
- Cd82 (CD82 antigen): Cd82<tm1.1Xaz>/Cd82<tm1.1Xaz> PMID:25149363
- Adamts12 (ADAM metallopeptidase with thrombospondin type 1 motif 12): Adamts12<tm1Agno>/Adamts12<tm1Agno> PMID:20208563
- Mmp9 (matrix metallopeptidase 9): Mmp9<tm1Tvu>/Mmp9<tm1Tvu> PMID:16126817
- Fkbpl (FK506 binding protein-like): Fkbpl<tm1(KOMP)Wtsi>/Fkbpl<+> PMID:25767277; Fkbpl<tm1.1(KOMP)Wtsi>/Fkbpl<+> PMID:25767277
- Ano5 (anoctamin 5): Ano5<em1Huyi>/Ano5<em1Huyi> PMID:30712070
- Vash1 (vasohibin 1): Vash1<tm1Ysat>/Vash1<tm1Ysat> PMID:19204325; Vash1<tm1Ysat>/Vash1<+> PMID:19204325
- Agtr2 (angiotensin II receptor, type 2): Agtr2<tm1Tin>/Y PMID:14597675
- Trp53 (transformation related protein 53): Trp53<tm1Tyj>/Trp53<tm1Tyj> PMID:17334357
- Parva (parvin, alpha): Parva<tm1Ref>/Parva<tm1Ref> PMID:19798050
- Rora (RAR-related orphan receptor alpha): Rora<sg>/Rora<sg> PMID:11739287
- Hpse (heparanase): Hpse<tm1Jpli>/Hpse<tm1Jpli> PMID:19360105
- Robo4 (roundabout guidance receptor 4): Robo4<tm1Kzh>/Robo4<tm1Kzh> PMID:30825241
- Ppm1a (protein phosphatase 1A, magnesium dependent, alpha isoform): Ppm1a<tm1.2Lavi>/Ppm1a<tm1.2Lavi> PMID:25196308
- Crhr2 (corticotropin releasing hormone receptor 2): Crhr2<tm1Klee>/Crhr2<tm1Klee> PMID:12032352
- Vhl (von Hippel-Lindau tumor suppressor): Vhl<tm1Mcs>/Vhl<tm1Mcs> PMID:17992257
- Flt1 (FMS-like tyrosine kinase 1): Flt1<tm1Jrt>/Flt1<+> PMID:20705734
